Cell type: CD4+ T cell, Eye
Species: Homo sapiens
Database: CellMarker 2.0
Cell Ontology: CL:0000624
Papers: Intraocular dendritic cells characterize HLA-B27-associated acute anterior uveitis. eLife 2021 (PMID 34783307)
Tissue: Eye
Condition: normal

Marker genes (2):
- CD3G (CD3 gamma subunit of T-cell receptor complex): experiment (PMID 34783307)
- CD4 (CD4 molecule): experiment (PMID 34783307)
